Transcription factor: HOXC10 (homeobox C10)
Species: Homo sapiens
Database: ChEA3 tissue library, lymphatic
Content: genes co-expressed with the factor in samples of this tissue

Co-expressed genes (300):
HSPB2-C11orf52, TCEAL1, LNP1, FXYD1, TAGLN, HAPLN2, MYL9, SGCA, ACTA2, HSPB2, DSTN, SH3BGR, TCEAL7, NXPH3, PLA2G5, OSR2, PPP1R14A, COPZ2, SMIM10, TMEM35A, CASQ2, PHYHIP, TPM2, SBSPON, SELENOM,
RASL12, CSRP1, DES, HSPB3, CCN5, CKMT2, PDLIM3, CNN1, TENT5B, TMOD1, SCRG1, DBNDD2, P2RX6P, RP11-399E6.2, PLN, RPL9P31, MFAP4, ZIC1, GSC, GSTA3, RAB9B, FABP3, APCDD1, DAB1, HOXC9,
RERG, TCEAL3, CRYAB, KCNMB1, NRN1, ANGPTL1, PPDPFL, IGFBP6, ZIC4, EDIL3, HRCT1, TCEAL4, HIGD1AP11, DTNA, RPE65, GLT8D2, ATP1A2, NDN, C1QTNF2, PDZRN4, RRAD, LHFPL6, PLAAT1, CAP2, CRTAP,
RSPO3, PRELP, SELENOW, RP11-834C11.12, GINM1, PNCK, DCAF12L2, HSPB7, RBM24, C1orf54, HOXC6, GSTM5, MUSTN1, MXRA8, HEY2, RP11-309L24.6, RP11-481H12.1, PLCXD3, DMRT3, CFL2, CTC-232H10.1, SOD3, PWWP3B, COX7A1, MLF1,
MGST3, OLFML3, NEXN, TMEM100, EN1, RXRG, CLEC3B, RP11-345J13.1, DNAJB5, CTSK, KARS1P2, PCP4L1, BTC, MAOB, S100A13, SFRP1, CFD, TPM1, HMGCLL1, PDGFRL, MRPL33, FAM180B, AC018738.2, SGCE, CPE,
IL17B, TPPP3, RNF180, HOXC12, FMOD, PDGFC, NDUFS4, NMNAT2, ECM2, AGTR1, SMOC2, XG, RIPPLY2, PLAC9, SOX15, ARL2, ANGPTL5, LMOD1, KLF11, CSDC2, BAG2, ESD, MYLK, CCDC3, SMARCD3,
TRPC4, LDAF1, ACTG2, TUBAL3, CETN2, OXGR1, KLF4, GSTM3, DOK5, BCL2L2, MANBAL, AC003682.17, SNCG, KANK2, RIIAD1, PDE1A, PLA2G4A, MSRB3, FUNDC2, FHL2, MXRA7, SLC25A4, CZIB, CTD-2213F21.1, NTN1,
GLRB, RP11-136C24.3, ENTREP1, IL33, LGALS3, OGN, RP11-10G12.1, FOXP2, KCNS2, TMEM47, MYOC, PCDHB7, SHOX2, MYL6, SGCB, HSPB8, SLC66A1LP, PDZRN3, CDK15, PEBP4, PRKAA2, GPC3, ATF3, RP11-145O15.2, PODN,
ABCA10, SERTAD1, SORBS1, COXFA4, NPTN, ANKRD29, CXCL2, MYLKP1, MORN5, GDF3, EFEMP2, NECAB1, LDOC1, RPL23AP48, SCARA3, SPEG, RP1-278E11.3, OMD, DPYSL3, ACKR3, FILIP1L, DNAJC18, NBL1, IRAG1, OLFML1,
RAB23, LMO3, CYBRD1, RAMP2, RAMP3, C1QTNF7, LAPTM4A, PALM, HERC2P9, JPH2, GAS1, HTR3C, FAM229B, SCARA5, SNCAIP, PGM5, CPQ, ADH5, TMEM14C, TGFB1I1, SCN3B, TMEM252, GDF10, SELP, PCDHB4,
RRAS, BCHE, NPAS4, GALNT13, SBDS, RPL9P28, NCS1, HMGN2P19, SLMAP, MFAP5, KITLG, AC013461.1, MT1M, ADGRL3, GNAL, SMTN, NDNF, IFT52, RAPGEF4, ATRAID, TUSC1, LEFTY2, MSTN, TMEM150C, RPS8P10,
RP11-64K12.1, PI16, CKB, CRLF1, ANO1, NIPSNAP2, NENF, PTCHD3, TNXB, BMERB1, THBS4, IQCJ-SCHIP1, ITGA8, OSBPL1A, ALDH1A2, VEGFD, PDLIM7, CXCL14, C1GALT1C1L, CHRDL1, APOD, ACKR4, HMGB3P10, CYP4X1, MAMDC2
